Phenotype: Dark urine
Species: Homo sapiens
Database: Human Phenotype Ontology gene annotations
Description: An abnormal dark color of the urine.
Identifier: HP:0040319
Parent terms: is a Abnormal urinary color

Genes with this phenotype in their diseases (16):
- PYGM (glycogen phosphorylase, muscle associated): glycogen storage disease V (OMIM:232600); Glycogen storage disease due to muscle glycogen phosphorylase deficiency (ORPHA:368, frequent)
- AKR1D1 (aldo-keto reductase family 1 member D1): Congenital bile acid synthesis defect type 2 (ORPHA:79303, frequent)
- OBSCN (obscurin, cytoskeletal calmodulin and titin-interacting RhoGEF): Genetic recurrent myoglobinuria (ORPHA:99845, very frequent)
- STAT4 (signal transducer and activator of transcription 4): Pediatric systemic lupus erythematosus (ORPHA:93552, occasional)
- HGD (homogentisate 1,2-dioxygenase): Alkaptonuria (ORPHA:56, frequent); alkaptonuria (OMIM:203500, 13/13)
- ATP11C (ATPase phospholipid transporting 11C (ATP11C blood group)): X-linked congenital hemolytic anemia (OMIM:301015, 1/1)
- SAT1 (spermidine/spermine N1-acetyltransferase 1): Pediatric systemic lupus erythematosus (ORPHA:93552, occasional)
- LPIN1 (lipin 1): Genetic recurrent myoglobinuria (ORPHA:99845, very frequent)
- IRAK1 (interleukin 1 receptor associated kinase 1): Pediatric systemic lupus erythematosus (ORPHA:93552, occasional)
- MT-CO1 (mitochondrially encoded cytochrome c oxidase I): Genetic recurrent myoglobinuria (ORPHA:99845, very frequent)
- HMBS (hydroxymethylbilane synthase): Acute intermittent porphyria (ORPHA:79276, occasional)
- CPOX (coproporphyrinogen oxidase): Hereditary coproporphyria (ORPHA:79273, frequent)
- SPP1 (secreted phosphoprotein 1): Pediatric systemic lupus erythematosus (ORPHA:93552, occasional)
- MPV17 (mitochondrial inner membrane protein MPV17): mitochondrial DNA depletion syndrome 6 (hepatocerebral type) (OMIM:256810, 1/2)
- IFT56 (intraflagellar transport 56): biliary, renal, neurologic, and skeletal syndrome (OMIM:619534, 1/6)
- MT-CO3 (mitochondrially encoded cytochrome c oxidase III): Genetic recurrent myoglobinuria (ORPHA:99845, very frequent)
